# FBN1

Organism: Homo sapiens
Source: miEAA, NPInter mature

microRNAs (48):
hsa-miR-1248, hsa-miR-125b-2-3p, hsa-miR-125b-5p, hsa-miR-1264, hsa-miR-130a-3p, hsa-miR-133a-3p, hsa-miR-133b, hsa-miR-140-3p, hsa-miR-186-3p, hsa-miR-187-3p, hsa-miR-2052, hsa-miR-23a-3p, hsa-miR-23b-3p, hsa-miR-23c, hsa-miR-25-3p, hsa-miR-29a-3p, hsa-miR-29b-2-5p, hsa-miR-29c-3p, hsa-miR-3065-3p, hsa-miR-3126-3p, hsa-miR-3139, hsa-miR-3143, hsa-miR-32-3p, hsa-miR-3200-3p, hsa-miR-363-3p,
hsa-miR-367-3p, hsa-miR-425-3p, hsa-miR-4251, hsa-miR-4293, hsa-miR-4302, hsa-miR-4324, hsa-miR-486-3p, hsa-miR-491-3p, hsa-miR-513a-3p, hsa-miR-520d-3p, hsa-miR-524-3p, hsa-miR-542-3p, hsa-miR-624-3p, hsa-miR-655-3p, hsa-miR-7-2-3p, hsa-miR-708-3p, hsa-miR-758-3p, hsa-miR-767-3p, hsa-miR-770-5p, hsa-miR-885-3p, hsa-miR-9-3p, hsa-miR-92a-1-5p, hsa-miR-92b-3p
